Gene list: regulation of cell cycle phase transition
Species: Homo sapiens
Database: Harmonizome dataset GO Biological Process Annotations 2025
Description: Any process that modulates the frequency, rate or extent of cell cycle phase transition. (Gene Ontology, GO_1901987)
Link: http://amigo.geneontology.org/amigo/term/GO:1901987
Set type: biological process
Association: gene-biological process associations from curated gene annotations
Measurement: association by literature curation

Genes (35):
- APBB2 (amyloid beta precursor protein binding family B member 2)
- ATP2B4 (ATPase plasma membrane Ca2+ transporting 4)
- CCNQ (cyclin Q)
- CDK10 (cyclin dependent kinase 10)
- CDK14 (cyclin dependent kinase 14)
- CDK15 (cyclin dependent kinase 15)
- CDK16 (cyclin dependent kinase 16)
- CDK17 (cyclin dependent kinase 17)
- CDK18 (cyclin dependent kinase 18)
- CDK5 (cyclin dependent kinase 5)
- CDKN1B (cyclin dependent kinase inhibitor 1B)
- CDPF1 (cysteine rich DPF motif domain containing 1)
- DBF4 (DBF4-CDC7 kinase regulatory subunit)
- DBF4B (DBF4B-CDC7 kinase regulatory subunit)
- DDB1 (damage specific DNA binding protein 1)
- ERCC2 (ERCC excision repair 2, TFIIH core complex helicase subunit)
- ERCC3 (ERCC excision repair 3, TFIIH core complex helicase subunit)
- FBXW7 (F-box and WD repeat domain containing 7)
- ING4 (inhibitor of growth family member 4)
- MLF1 (myeloid leukemia factor 1)
- MN1 (MN1 proto-oncogene, transcriptional regulator)
- NEK10 (NIMA related kinase 10)
- NEK11 (NIMA related kinase 11)
- PLK1 (polo like kinase 1)
- RASSF1 (Ras association domain family member 1)
- SIX3 (SIX homeobox 3)
- TAF1 (TATA-box binding protein associated factor 1)
- TCIM (transcriptional and immune response regulator)
- TFAP4 (transcription factor AP-4)
- TP53 (tumor protein p53)
- TRIM39 (tripartite motif containing 39)
- UBD (ubiquitin like modifier D)
- USP50 (ubiquitin specific peptidase 50)
- XPC (XPC complex subunit, DNA damage recognition and repair factor)
- ZNF16 (zinc finger protein 16)
